Organism: Homo sapiens
Source: Harmonizome dataset COMPARTMENTS Text-mining Protein Localization Evidence Scores 2025
Set type: cellular component
Association: protein-cellular component associations from automated text-mining of biomedical literature
Measurement: association by text-mining

Genes (65):
IL16, HVCN1, TMEM266, TPTE2, NECTIN1, GH2, ETHE1, SQOR, OTOP1, SCRT1, CHRDL2, NNT, ARSD, NTSR2, TRIM6-TRIM34, DUOX1, TLX3, UCHL1, CHTF18, PLA2G4A, ADSL, TLX1, BCO1, PHF12, PLPPR3,
CA2, SERPINB9, MTFP1, CILK1, SLC46A1, FKBP2, MPST, GAD2, PTPN6, THY1, TLE1, GRPEL1, DICER1, SCN4A, CA3, CYBB, P2RX2, DACT1, ASPH, AHCY, KCNJ6, HMBS, NDUFS3, GAPDH, SYP,
LGMN, VSIG2, KCNB1, PPIB, KCNA2, TRPM7, MINDY4, SUCO, ATP4A, NTSR1, ATP12A, RCC1, PRODH, NOX5, SIRT5

Gene list: Scintillon
A body present in the cytoplasm of some dinoflagellates, which is the source of bioluminescence; emits light on acidification in the presence of oxygen. (Gene Ontology, GO_0036007)
Link: http://amigo.geneontology.org/amigo/term/GO:0036007
